red nucleus, parvicellular part
Mus musculus (genes given as human orthologs), Harmonizome dataset Allen Brain Atlas Adult Mouse Brain Tissue Gene Expression Profiles

Set type: tissue
Association: gene-tissue associations by differential expression of gene across tissues
Measurement: gene expression by in situ hybridization

High expression (439):
HSDL1, ACMSD, DNAAF19, CLPTM1L, DUSP22, SLC9B2, PCDHB3, OTOA, BNIP2, NSUN4, MRM3, DNAH5, INVS, ADGB, UGT1A1, BCAS1, NDC1, NSRP1, THADA, NFS1, SACK1D, PPP3R2, NLRP12, AGPAT4, CHRNA1,
ITGAE, PBDC1, PIGL, POC1B, PPM1N, TEDDM1, CSNK1G3, CFAP97, C8orf76, PRPF40B, ADGRV1, CREBZF, PPTC7, LSS, CCT3, VAV2, RET, PCDHB4, DDC, KLHDC8A, TRNT1, KCNS3, METTL4, GHSR, OXLD1,
ORAI1, FAM185A, SLC37A2, CDR2L, TWIST2, FOXA1, PDCD2, NECAP1, QTGAL, LSAMP, CHRNB3, EIF2B3, SAE1, SLC46A2, FAM81B, HTR2B, DBX1, EXD1, ALK, UBE2J1, DAPK3, TTC5, SCX, GALNTL5, TUBGCP3,
PLB1, SGMS1, ABRA, CCDC184, CMKLR1, DDX47, DDX3X, SLC6A3, TMEM186, POSTN, YWHAQ, DCTN3, CMBL, KRT40, NT5E, HMX3, PKLR, ATAD3A, PCDH9, SRPX, IQCJ, TACR3, TIMM8A, IVD, FAM229B,
DNA2, DENND6A, ERCC6L, ACADL, OASL, ANTXR1, AP3S2, CHCHD5, PC, TPCN2, GPR87, OPRK1, BLOC1S5, EN1, PLEKHA8, TSPAN12, VPS52, ZNF622, GASK1A, BBS4, FAM167A, FAM169A, SELENOV, GGCT, BOD1,
FAM216A, AP3M1, SLCO1B3, FIG4, SLC18A2, GCH1, MUS81, STK39, NHS, C1QL2, BATF3, PCYOX1L, PAF1, PDE8A, NOP10, KLHL1, DNAH7, PRSS21, GTF2A1L, CCNJ, ERICH3, TBC1D4, ACTL6A, CAPZA1, LILRB3,
NTSR1, SUFU, AGGF1, BATF, MBNL1, EPPIN-WFDC6, RBM6, TNN, PALS1, CASP9, CD69, A1BG, MRPS31, FBXW10, GRHPR, VAMP3, XRCC3, FCF1, KCND3, RHOQ, IQCH, POU4F1, APBA3, DRD2, NANOS3,
OSTM1, MAPK1IP1L, ATP1B1, ERCC5, FBXO3, NTN1, NDUFA2, LPCAT1, BAP1, ZNF559-ZNF177, STKLD1, MIF, RAD51, RPS17, FBXO9, ZUP1, MARK4, CNKSR1, MRGPRD, CASR, HELQ, LTBP1, KLRG1, BBOF1, GLRX,
EXOSC10, SUCO, OR52B2, TYSND1, TYW5, TMEM260, TMEM165, COPZ2, ASB1, SDC2, SLC39A4, MRPL18, NEB, KBTBD3, CNTNAP4, KMT5B, PCDHB11, USPL1, OPALIN, TIMCC, EYA3, CCNE1, RAP2C, HACD1, NUDT5,
DENND2C, EPG5, NSMAF, RPS8, MRPL30, B3GAT3, ITGB1, ISCU, BEND3, YIF1A, SNRNP48, GLYCTK, B3GALT4, USP18, MS4A13, FAM161B, FABP5, CTBS, TBXT, USP39, ARID4B, NXPE3, DCK, DNTT, MDH1,
ENPP5, OR6N1, CYYR1, SNCG, MRPL35, NAP1L4, ANXA9, MEX3D, RBM11, ANKRD60, SLC16A9, NRIP2, ENTPD5, CAPN15, USP9X, TVP23A, LARP4, SSR4, SLC45A2, P4HTM, CLPTM1, TTLL7, HACD4, AGTR2, OR51B6,
LIN52, CHCHD1, NFE2L1, IFIT1, SNX9, CD3G, GAST, NIT2, HGD, CNST, RASSF6, PHYKPL, STARD10, RAB30, MAD2L1, TONSL, RLIM, MBOAT1, TBC1D10B, GRP, MOB2, TMOD2, LIX1, CCDC81, AP1S3,
PPA2, SDAD1, ISL2, RNF222, PARM1, THOC5, KLHL20, PRSS56, LAMTOR2, STAM, RASL11A, STARD9, TRMT10C, COL11A1, SCARB2, AIP, SAT2, NBEAL2, AGTPBP1, CYC1, FOXA2, LRRC24, TMEM126B, DACH2, DNPEP,
ZNF43, RHAG, GEM, ZNF397, KRT76, CHEK2, CGREF1, CYP27B1, PAWR, SERPINI2, GYG1, CCDC171, ACAD10, CCDC124, CHAF1A, SPO11, SPSB1, SIRT4, ATL1, GLTPD2, SLC45A1, TOR2A, ZNF395, TAS2R41, CCDC89,
SPG7, COPG2, TAS2R16, PHB2, TMEM127, ATPSCKMT, PLA2G4A, MGAM, APBA1, THUMPD2, SNRPD2, MEOX1, MRPS15, INTS3, SEPTIN12, BIRC3, WASF3, OSBPL9, UCP3, KLRD1, UAP1L1, TMEM209, SAMD15, NDUFA3, ATP7B,
ELOVL2, UNC5B, TUBB1, NR2E3, MISO1, CERS2, RCHY1, CHRNA4, SLC39A13, HPS3, KPLCE, SELE, QPRT, PCYOX1, CLGN, PTGER3, OR52H1, PUSL1, TOGARAM2, CES4A, DLGAP5, MINDY1, NDUFB9, VHL, PALB2,
FTH1, MRPL21, ERAL1, CTSK, SPOUT1, IL22RA1, NHLH2, REXO2, KCTD8, CNTN1, NAGS, KCNH8, ZCCHC4, TTF2, GABRA1, PGRMC2, SPCS1, CPXM1, IGSF23, EDA2R, RIPK2, CCT5, CRYBG2, CDC16, BLTP3B,
CTNNA1, TRIP11, MIX23, POLD4, P2RX5, EPHB4, SALL1, UBE2O, SNTB1, IFITM5, UBAP1, P3H2, SPMAP1, TBC1D8B

Low expression (339):
TEX55, HTRA4, SLCO4C1, RILP, TOMM40, IL21R, FYCO1, PTH, MSTN, TERB2, MEGF10, VSX1, BCL2L11, PIEZO2, SLC6A2, NR3C1, LHX6, ANGEL1, KLF8, TSNAXIP1, OR14J1, FMN1, GIMAP6, NRXN1, ASXL3,
KRT34, BAG4, LOC152586, ATP4B, ARL13B, GLG1, HOXD4, LCMT2, SLC44A4, NDP, SHBG, PDLIM4, NPR1, JPT2, SRSF11, PCIF1, SERINC4, SEC16B, TBC1D22B, WBP11, PCDHGA1, STK26, FAM228A, MDK, PRKD3,
RFC5, SEPHS2, NKAIN3, NID2, FBXO6, FOXS1, TRMT13, PHF21B, G6PC2, ZBTB46, OR51A7, MAP3K14, RPTN, IL23A, TTC24, PUS3, GM2A, HUS1B, STX2, C19orf67, ZBTB11, FAM20A, SOX30, ITPRIP, AQP5,
HOXC13, TMEM267, BCL9L, TRIM42, USP46, PDS5B, FAM228B, PDZRN3, ADGRD1, RLBP1, HOXB4, FAM131A, RGMB, MAN2A2, TARDBP, ITPRIPL1, SYCP2, PABPC4L, TLR6, GDNF, HP, TRPM8, PSMD8, SULT1B1, PNPLA1,
HTR5A, SLC16A2, IL6, SLC13A4, FOXR1, ITGAL, DUSP23, FABP6, TTC9B, ERP27, FIZ1, HYCC1, TASOR, LPP, DRC5, GSAP, POU4F2, WDR76, CENPT, MANBAL, ISLR2, MIER2, AP1S2, KRTAP13-2, SPATA21,
GAB3, CCHCR1, IFI44L, MARCHF9, HOMER3, ZMYND10, WWC2, OBP2B, C15orf40, DTX2, CCL22, CXorf65, CTSW, PXDN, ATP23, MS4A1, WDR41, GLMN, ZBTB12, SLC41A2, TTR, CA11, B3GALT2, FOXO1, RGS14,
RASL10A, TRH, ADRA2A, RAB5B, MYADM, INAVA, JAZF1, AQP2, SERPINE1, LY96, SLC12A4, CACNA1S, MGAT4A, SLC9A3, CCR10, QTRT2, TRPM1, NEUROD2, FOXR2, PP2D1, PCDHGA7, KLF10, SLC66A1, MTPN, CCL2,
IL17RD, RBPMS, TDO2, KRT25, BCDIN3D, INSM1, MYO7A, B3GNT2, TPPP2, LTBR, XRCC1, NEMP2, PCGF2, LRCH4, KRT4, ID2, EDARADD, ZIC1, KCNS2, KMO, TNFRSF1A, FBXO46, RNASE4, NOL4, SEC31B,
TMEM100, RSPO2, KIF11, GID8, HABP2, HSPB1, ABCA4, CPLANE2, CD84, CCR3, KRT39, BAZ1A, RNF182, ADGRE1, TM4SF4, ATP6V1G3, C1orf162, LRRIQ3, TMEM121B, AKAP14, RUNX1T1, SLC3A2, LAP3, GCK, EIF4EBP1,
HTR3A, GLB1L2, SLC17A5, PLEKHF1, PRM3, SEPTIN6, TMEM144, BCL2L10, PTPRR, CDX4, FIRRM, RAMP3, MPZ, ARF4, ZNF22, ZNF775, IQGAP3, GPR63, SKA1, RGS19, CHST9, ALS2CL, GFY, PRR16, MAGT1,
PNRC2, WNK4, ATL2, TENM4, GRIN2C, LOC646862, DDN, COL4A6, HTRA1, PROKR2, CREB3L2, MAP3K5, COL7A1, VPS45, POLR3H, UNC5C, MEIOC, SLC25A45, CD28, PRKG1, C1orf53, CCR5, HIVEP3, CATSPERD, CRTC1,
FGF5, YRDC, KRT7, RAB8B, MTMR12, GCAT, ASTE1, HOXB9, GAS7, CEP57L1, PRR3, MZF1, KCTD17, UGT2A3, CA5B, C3orf70, PFKFB4, C4orf17, POLR2E, PLEC, SP6, TMEM174, KCNK15, SERPINA5, UPK2,
EZR, TRIB1, CORO1A, REM2, SMARCAD1, C2orf81, DDIT4, KATNIP, SMYD4, TAC3, IFT43, OR4C45, CCDC14, SLC26A9, PEBP4, PABPN1L, BTNL2, KIF4A, CCL13, PDE10A, LGR4, TDRD3, SOST, STOML3, BRPF3,
IER5, SLC10A5, TBR1, ROR1, TREML1, CRYM, CPA2, TMEM273, NFXL1, FAM120A, CCDC159, MINDY4, FAM178B, RELN
